Organism: Homo sapiens
Source: Harmonizome dataset DisGeNET Gene-Disease Associations
Set type: disease
Association: gene-disease associations curated from genetic association studies
Measurement: genetic association by data aggregation from genome-wide association and other genetic association studies

Genes (27):
- DBH (dopamine beta-hydroxylase)
- SLC12A3 (solute carrier family 12 member 3)
- TWNK (twinkle mtDNA helicase)
- SLC25A4 (solute carrier family 25 member 4)
- RRM2B (ribonucleotide reductase regulatory TP53 inducible subunit M2B)
- POLG (DNA polymerase gamma, catalytic subunit)
- AVP (arginine vasopressin)
- MIA3 (MIA SH3 domain ER export factor 3)
- ARNT (aryl hydrocarbon receptor nuclear translocator)
- WIPF1 (WAS/WASL interacting protein family member 1)
- CLCNKB (chloride voltage-gated channel Kb)
- PROS1 (protein S)
- CLOCK (clock circadian regulator)
- AMBP (alpha-1-microglobulin/bikunin precursor)
- GJB2 (gap junction protein beta 2)
- ARIH1 (ariadne RBR E3 ubiquitin protein ligase 1)
- PSAT1 (phosphoserine aminotransferase 1)
- TNS1 (tensin 1)
- TGFB1 (transforming growth factor beta 1)
- KLK3 (kallikrein related peptidase 3)
- PDSS2 (decaprenyl diphosphate synthase subunit 2)
- POLG2 (DNA polymerase gamma 2, accessory subunit)
- CPAP (centrosome assembly and centriole elongation protein)
- TLR4 (toll like receptor 4)
- PLAG1 (PLAG1 zinc finger)
- NPEPPS (aminopeptidase puromycin sensitive)
- GJA5 (gap junction protein alpha 5)

Set: Nocturia
Abnormally increased production of urine during the night leading to an unusually frequent need to urinate. (Human Phenotype Ontology, HP_0000017)
Link: https://www.disgenet.org/browser/0/1/0/C0028734
